# barbed-end actin filament capping

Organism: Macaca mulatta
Source: Gene Ontology annotations
Aspect: biological process
Evidence codes: IBA biological aspect of ancestor; IEA electronic annotation

The binding of a protein or protein complex to the barbed (or plus) end of an actin filament, thus preventing the addition, exchange or removal of further actin subunits.

Genes annotated directly (4):
- CAPZA3 (capping actin protein of muscle Z-line subunit alpha 3): involved in, IBA; IEA
- ADD2 (adducin 2): involved in, IBA; IEA
- VIL1 (villin 1): involved in, IBA; IEA
- EPS8 (EGFR pathway substrate 8, signaling adaptor): involved in, IEA

Genes annotated directly: involved in, IEA; IBA (5):
- CAPZA1 (capping actin protein of muscle Z-line subunit alpha 1)
- CAPZA2 (capping actin protein of muscle Z-line subunit alpha 2)
- CAPZB (capping actin protein of muscle Z-line subunit beta)
- GSN (gelsolin)
- TWF1 (twinfilin actin binding protein 1)

Genes annotated directly: involved in, IBA (9):
- TLR9 (toll like receptor 9)
- ADD3 (adducin 3)
- FLII (FLII actin remodeling protein)
- SCIN (scinderin)
- VILL (villin like)
- ADD1 (adducin 1)
- AVIL (advillin)
- CAPG (capping actin protein, gelsolin like)
- LOC695267 (supervillin)

Identifier: GO:0051016
Synonyms: barbed-end actin capping activity; barbed-end F-actin capping activity; plus-end actin filament capping activity; plus-end F-actin capping activity
Parent terms: is a actin filament capping
